Gene list: odontogenesis
Species: Homo sapiens
Database: Harmonizome dataset GO Biological Process Annotations 2025
Description: The process whose specific outcome is the progression of a tooth or teeth over time, from formation to the mature structure(s). A tooth is any hard bony, calcareous, or chitinous organ found in the mouth or pharynx of an animal and used in procuring or masticating food. (Gene Ontology, GO_0042476)
Link: http://amigo.geneontology.org/amigo/term/GO:0042476
Set type: biological process
Association: gene-biological process associations from curated gene annotations
Measurement: association by literature curation

Genes (42):
- CEMP1 (cementum protein 1)
- AQP5 (aquaporin 5)
- TBX1 (T-box transcription factor 1)
- INHBA (inhibin subunit beta A)
- TSPEAR (thrombospondin type laminin G domain and EAR repeats)
- MSX1 (msh homeobox 1)
- FOXI3 (forkhead box I3)
- TMT1A (thiol methyltransferase 1A)
- COL1A2 (collagen type I alpha 2 chain)
- SCN5A (sodium voltage-gated channel alpha subunit 5)
- FGF8 (fibroblast growth factor 8)
- BCOR (BCL6 corepressor)
- ACP4 (acid phosphatase 4)
- TGFB2 (transforming growth factor beta 2)
- ZNF22 (zinc finger protein 22)
- SSUH2 (ssu-2 homolog)
- AQP3 (aquaporin 3 (Gill blood group))
- COL1A1 (collagen type I alpha 1 chain)
- FGFR2 (fibroblast growth factor receptor 2)
- AXIN2 (axin 2)
- BMP4 (bone morphogenetic protein 4)
- PITX2 (paired like homeodomain 2)
- TGFB3 (transforming growth factor beta 3)
- ROGDI (rogdi atypical leucine zipper)
- LAMB1 (laminin subunit beta 1)
- AMTN (amelotin)
- AMELX (amelogenin X-linked)
- BMP2 (bone morphogenetic protein 2)
- ODAM (odontogenic, ameloblast associated)
- MINDY4 (MINDY lysine 48 deubiquitinase 4)
- EDA (ectodysplasin A)
- AQP6 (aquaporin 6)
- WNT10A (Wnt family member 10A)
- TUFT1 (tuftelin 1)
- ANKRD11 (ankyrin repeat domain 11)
- HDAC2 (histone deacetylase 2)
- GLI2 (GLI family zinc finger 2)
- WNT6 (Wnt family member 6)
- HDAC1 (histone deacetylase 1)
- OSR1 (odd-skipped related transcription factor 1)
- FOXC1 (forkhead box C1)
- OSR2 (odd-skipped related transciption factor 2)
